Organism: Homo sapiens
Source: miEAA, miRWalk GO mature

microRNAs (14):
hsa-miR-34c-5p, hsa-miR-34b-3p, hsa-miR-215-5p, hsa-miR-615-3p, hsa-miR-192-5p, hsa-miR-331-3p, hsa-miR-193b-3p, hsa-miR-335-5p, hsa-miR-744-3p, hsa-miR-99b-3p, hsa-miR-1-3p, hsa-miR-98-5p, hsa-miR-324-3p, hsa-miR-34a-5p

microRNA set: GO0046641 positive regulation of alpha beta t cell proliferation
